Organism: Homo sapiens
Source: Enrichr library DisGeNET
Set type: genes associated with a disease
Resource: https://www.disgenet.org

Genes (316):
MYD88, PECAM1, AKR1D1, IL2, CD99, ESR1, RIPK3, TXN, ERVK-20, ENPP2, TEC, ESM1, MSC, EPHX1, F2R, PGLYRP2, LEPR, ACTB, GPT2, DMBT1, FGL2, ROBO1, MIR155, CYP2E1, TTR,
TP73, SIRT6, TBCA, KNG1, IDH2, GGT1, HIF1A, CCL20, PTPRO, SAMSN1, B4GALT1, MIF, GSPT1, ADIPOQ, HGF, DDX3X, APBA2, REXO1L1P, CMKLR1, CASP8, PML, APP, MTHFR, SOCS3, TLR2,
HPGDS, INS, AGT, XRCC1, APOA2, SFPQ, IGFBP7, GSTP1, HAS3, TLR9, CCL4L1, APOBEC3G, CD1D, VCAN, PPARG, GSTT1, IFNL3, CTNNB1, CDR3, CD274, APOB, GNE, TNF, TRAF6, ITGAM,
RBM45, CYP3A4, PTGS2, NUP88, PPARA, POTEF, KRT18, NLRP3, TP53, ERVK-6, MARCKS, MBL2, TGFA, IL18, EMB, SELP, IL1B, HNRNPA1, CR1, AMELY, PARP1, IRS1, SPDYA, SKIC2, GZMB,
GPT, LOC105369230, IL10, JUNB, TGFB2, EXT1, IFNG, DLAT, ADAR, NFKB1, GNB3, IL18BP, HLA-G, IL17C, STAT3, RNASEL, RASSF1, MYC, TSLP, EPHA1, ECHS1, SERPINA7, CXCL10, CYP27A1, ABCB5,
FAS, SLCO1B1, LCN2, ABCB6, CD177, APC, HLA-DRB1, STAT1, MLH1, IFNL1, PAEP, CCL4, AIF1, NOD2, CXCL2, MIR210, RRM2, CAT, GCG, MIR602, PCSK1, RIT2, FUT8, NAMPT, CCL4L2,
HNF4A, CD40LG, CYP2D6, GUSB, HLA-C, TBX21, CDKN2A, CXCL12, KLRK1, SETBP1, SPP1, NOS2, PCNA, CYP2C19, MICA, GLP1R, ATP7A, SERPINA1, BRCA1, CYP19A1, IDH1, IL37, TNFRSF9, TGFB1, NR1I2,
ABCC2, ABCB1, SON, LBP, BAMBI, IL5, AIRE, ICOS, HABP2, IL17D, ATG7, LGALS9, ATN1, LDLR, BCL2, NAT2, CTLA4, MIR146A, KLRB1, F9, HAS1, VIPR1, CDSN, IGH, CXCL8,
FADD, LEP, LGALS1, FOXP3, BDH1, OGG1, RIPK1, ATP7B, MYOM2, HYCC1, UROD, PDLIM5, SERPINB4, CCL16, ARHGAP24, S100B, GNMT, CCN2, NR3C1, IL17A, CYP7A1, CD59, C1S, APOE, S100A8,
LTBR, CYP2A6, GSTM1, HBE1, SLC17A5, VCAM1, HNRNPA2B1, SERPINB3, MDM2, MYCN, SDF4, TIPE2, GSK3B, TF, CYP2B6, SEPTIN4, ARRB2, IL22, CX3CL1, IL1RN, IL21, PTGS1, RO60, SYCE1L, KLHL1,
CRP, IFIH1, CXCR3, PIGR, TMSB4X, PTGES, OPRM1, AHR, SHPK, PDCD1, FASLG, IL4, KIF1B, IL6, ALB, CETN1, LPAL2, CEACAM1, NOX4, IFNA13, PROM1, TNFSF10, IGF2R, DCLK1, IL33,
RARRES2, MGMT, TLR7, MIR122, F10, KEAP1, HFE, NCAM1, MSD, CYP7B1, CASP3, SARS1, HMOX1, SLCO6A1, TIPARP, TERT, LINC01194, CLOCK, ICAM1, ERVW-1, AFP, VTN, IL32, SPARC, TXNIP,
SIRT1, NR3C2, KRAS, KLRC4-KLRK1, VASN, TPP2, GSTK1, IKBKG, HMGA1, OPN1SW, RELA, PLP2, IFNA1, JUN, HMGB1, BBC3

Set: Hepatitis
